Organism: Homo sapiens
Source: ChEA3 tissue library, circulatory
Content: genes co-expressed with the factor in samples of this tissue

Co-expressed genes (300):
ZNF426, CROCCP3, ZNF557, ARIH1, FBXL20, SLC27A5, ZNF555, RP11-307A17.2, SUZ12P1, WTIP, ACSF3, ZNF493, HACE1, GDAP2, RC3H1, INPP5B, EXOSC6, ZNF780A, RBM12B, ASPA, LINC02210, CSMD3, STARD9, TOGARAM2, RREB1,
ZNF891, ZNF224, TOR1AIP2, ZNF264, LRIG2, MCF2L2, MDM4, FAM227A, HAPSTR1, ADCY2, SCAND2P, SMAD4, SMAD2, ZNF451, ZNF200, CTCFL, ZNF124, ZNF568, ZNF546, KIR3DX1, CYB5R5, TNRC6B, ZNF8, ZNF780B, MGA,
DISC1, KIAA0825, UBE3D, ZNF765, HINFP, ZNF667, ASB3, PIAS2, ZNF383, ZNF234, PTBP2, CTD-2311M21.2, ZNF788P, ZNF562, PTPDC1, CCDC30, PDE6A, ATXN3, GPLD1, ZNF660, TULP4, ZNF445, SEC14L6, TPCN2, GADL1,
AGO3, BRWD1, GLB1L3, ZNF382, ZNF527, TRMT9B, ZNF875, RO60, C4BPB, OTUD7B, C12orf60, ANKRD20A19P, PTPN4, C12orf76, MCM9, OPRD1, PRDM7, SFXN2, TMEM236, ZBP1, ZNF713, ZNF674, MYCBPAP, ADGRF1, C15orf40,
RP11-10O17.1, HSD17B2, ZBTB20, L3MBTL1, MMS22L, ZNF490, RP11-252A24.2, TRIM13, ZNF587, ZBTB10, ZNF652, TCEANC, AL023806.1, ZNF431, EXOC8, SLC14A2, HLA-DQA1, TAS2R30, SMG1P3, CARF, GARNL3, AP4S1, ZNF665, ZKSCAN3, SMYD4,
METTL21A, RNF152, WNT2B, INO80D, ZNF611, NUGGC, LRRC74B, CTD-2245F17.3, NPFFR1, NANOG, SLC35E3, KANSL1L, RP11-455G16.1, WFDC1, CA5B, ALG10B, ZNF529, TBL1XR1, CHRNA7, POC1B, ZBTB34, FAM221A, CATSPER2, LCN15, ZNF540,
KCNV1, ABRAXAS1, CYP3A5, SAG, CCDC125, DYRK1A, ZNF440, ZNF566, ZBTB25, RP5-1063M23.3, LRCH3, IYD, LCLAT1, ATAD2B, EPS15, OMG, TFAP4, CA5A, ZNF774, TCEANC2, TTC39B, SEC14L5, PGBD2, NAPG, PLEKHA5,
CYP4F8, CAPS, PTEN, ZNF37BP, RP3-449O17.1, RPL32P3, CHRM5, ERVW-1, E2F5, MTHFD2L, HECA, CNTNAP2, EFCAB13, ZNF70, PGBD4, DMAC2L, ZYG11B, PCDHA4, UBAP1L, RP11-15J10.8, MYO9A, ZNF670-ZNF695, AMY2B, CTD-2554C21.2, PLXDC1,
PCCA, ZNF273, MYO18A, RP11-453N18.1, FBXL4, WDR31, F2RL3, ZNF717, STXBP4, RPS6KA5, ATP6V0A2, ZNF7, FOXL2NB, ZBTB37, KATNAL2, FBXW7, EYS, POU2F1, RP11-74M13.4, ANXA13, HYKK, TRIM73, RGMA, DGKH, ZDHHC15,
OTULIN, GPR83, PHYKPL, ZNF548, ANKS4B, ACOX1, KLHL33, KLRD1, CHST12, ZNF506, FBXO24, B3GAT1, C3orf70, FOXP2, SLC60A2, TSPAN19, RP11-381O7.3, TMEM33, ATP1B2, HEMK1, ETNK1, CNOT2, RP11-646I6.3, ZNF101, AVL9,
C5AR2, MBTD1, DPY19L1P1, ZFP14, RP11-111M22.2, PTGR3, IRGQ, MTRFR, POU5F2, SEPTIN14, KCNA7, ZNF808, HSPBAP1, NOX5, STK33, SLC71A3P, GTF2IRD2, RP11-169L17.3, S100PBP, ZNF460, ZNF254, NCOA1, LHFPL5, RILPL1, SFXN5,
PFN1P2, UNC80, MAPKAPK5, FGF13, GTF2IP7, AC002543.2, IGFL4, AC008072.1, LRRTM2, ANGEL2, SMG1P4, CDKL5, UGT1A1, ZNF606, HYCC2, RP11-33B1.1, NT5DC3, GPR155, SPATA6L, CCDC171, SCART1, ZNF347, RP11-226E21.4, SLC35A3, USP49

Transcription factor: ZNF250 (zinc finger protein 250)
